Organism: Homo sapiens
Source: MSigDB 2026.2.Hs, Human Phenotype Ontology

Members (63):
CREBBP HNRNPH1 RNU5B-1 NUP85 AMOTL1 CHD7 UFD1 B4GALT7 GP1BB ZMYM2 MED16 CENPE NIN HMX1 TBX1 PTPRF SLC35C1 HYAL2 HBA1 COMT CDC6 EP300 KMT2B COL2A1 ATR
SMS HBA2 KCTD1 ATRIP SEC24C SCARF2 RBM10 ABHD5 HIRA RNU4-2 ARVCF PCNT SEMA3E FN1 COL3A1 CEP152 ESCO2 VPS13B NSMCE2 AHDC1 KAT6A JMJD1C CEP295 FIG4 SMAD4
CEP63 ZNF407 RBBP8 DNA2 FLI1 PLK4 POLR3A EBF3 FGFR2 ZSCAN10 TRAIP CPAP RREB1

Gene list: HP_APLASIA_HYPOPLASIA_OF_THE_EARLOBES
Aplasia/Hypoplasia of the earlobes. Absence or underdevelopment of the ear lobes. [https://orcid.org/0000-0002-0736-9199]
Exact source: HP:0009906
